synaptic vesicle recycling via endosome
Bos taurus, Gene Ontology annotations

Synaptic vesicle recycling where vesicles endocytosed via clathrin-coated pits re-acidify and refill with neurotransmitters after passing through an endosomal intermediate.

Identifier: GO:0036466
Synonyms: recycling endosome localization within postsynapse
Parent terms: is a synaptic vesicle recycling; is a intracellular transport; part of synaptic vesicle endosomal processing
Child terms with annotated genes: synaptic vesicle budding from endosome (1)
Aspect: biological process
Evidence codes: IBA biological aspect of ancestor

Genes annotated directly (1):
- BLOC1S6 (biogenesis of lysosomal organelles complex 1 subunit 6): involved in, IBA

Further genes annotated to more specific terms (1):
- AP3D1 (adaptor related protein complex 3 subunit delta 1)
